# sakuranetin

Organism: Homo sapiens
Source: Probes & Drugs

Targets (7):
- ADORA1 (adenosine A1 receptor): antagonist; biochemical pActivity 5.1
- ADORA2A (adenosine A2a receptor): antagonist; biochemical pActivity 4.4
- ADORA2B (adenosine A2b receptor): antagonist
- ADORA3 (adenosine A3 receptor): antagonist; biochemical pActivity 5.5
- CYP19A1 (cytochrome P450 family 19 subfamily A member 1): cellular pActivity 5.92
- NOS2 (nitric oxide synthase 2): cellular pActivity 4.71
- TAS2R31 (taste 2 receptor member 31): antagonist; biochemical pActivity 5.26; cellular pActivity 5.44
